Gene set: ESR1 Signaling in Breast Cancer
Species: Homo sapiens
Database: Enrichr library Elsevier Pathway Collection
Set type: genes taking part in a curated pathway
Resource: http://www.transgene.ru/disease-pathways/

Genes (51):
- AKT1 (AKT serine/threonine kinase 1)
- APAF1 (apoptotic peptidase activating factor 1)
- BAD (BCL2 associated agonist of cell death)
- BAX (BCL2 associated X, apoptosis regulator)
- BCL2 (BCL2 apoptosis regulator)
- BCL2L1 (BCL2 like 1)
- CASP3 (caspase 3)
- CASP9 (caspase 9)
- CREB1 (cAMP responsive element binding protein 1)
- CREBBP (CREB binding lysine acetyltransferase)
- CTNNB1 (catenin beta 1)
- CYCS (cytochrome c, somatic)
- E2F1 (E2F transcription factor 1)
- EP300 (EP300 lysine acetyltransferase)
- ESR1 (estrogen receptor 1)
- FOS (Fos proto-oncogene, AP-1 transcription factor subunit)
- FOXO1 (forkhead box O1)
- FOXO3 (forkhead box O3)
- GPER1 (G protein-coupled estrogen receptor 1)
- GSK3B (glycogen synthase kinase 3 beta)
- JAK1 (Janus kinase 1)
- JAK2 (Janus kinase 2)
- JUN (Jun proto-oncogene, AP-1 transcription factor subunit)
- KAT2B (lysine acetyltransferase 2B)
- MAP2K1 (mitogen-activated protein kinase kinase 1)
- MAP2K2 (mitogen-activated protein kinase kinase 2)
- MAP2K3 (mitogen-activated protein kinase kinase 3)
- MAP2K4 (mitogen-activated protein kinase kinase 4)
- MAP3K5 (mitogen-activated protein kinase kinase kinase 5)
- MAPK1 (mitogen-activated protein kinase 1)
- MAPK10 (mitogen-activated protein kinase 10)
- MAPK3 (mitogen-activated protein kinase 3)
- MAPK8 (mitogen-activated protein kinase 8)
- MAPK9 (mitogen-activated protein kinase 9)
- MDM2 (MDM2 proto-oncogene)
- MTOR (mechanistic target of rapamycin kinase)
- MYC (MYC proto-oncogene, bHLH transcription factor)
- NCOA1 (nuclear receptor coactivator 1)
- NCOA3 (nuclear receptor coactivator 3)
- PDPK1 (3-phosphoinositide dependent protein kinase 1)
- PGR (progesterone receptor)
- PIK3CA (phosphatidylinositol-4,5-bisphosphate 3-kinase catalytic subunit alpha)
- PIK3R1 (phosphoinositide-3-kinase regulatory subunit 1)
- PRKCA (protein kinase C alpha)
- RAF1 (Raf-1 proto-oncogene, serine/threonine kinase)
- SP1 (Sp1 transcription factor)
- SP3 (Sp3 transcription factor)
- SRC (SRC proto-oncogene, non-receptor tyrosine kinase)
- STAT3 (signal transducer and activator of transcription 3)
- STAT5A (signal transducer and activator of transcription 5A)
- TP53 (tumor protein p53)
